mitochondrial complex V (ATP synthase) deficiency nuclear type 3
Mus musculus, Alliance of Genome Resources disease annotations

A mitochondrial complex V (ATP synthase) deficiency that has material basis in mutation in the ATP5E gene on chromosome 20q13.

Identifier: DOID:0060332
Synonyms: ATP5F1E-RELATED CONDITION; ATP6V0A4-RELATED CONDITION; DECREASED ACTIVITY OF MITOCHONDRIAL ATP SYNTHASE COMPLEX; MC5DN3; mitochondrial complex V (ATP synthase) deficiency, ATP5E type
Parent terms: is a mitochondrial complex V (ATP synthase) deficiency
Evidence codes: IEA electronic annotation

Associated genes (1):
- Atp5f1e (ATP synthase F1 subunit epsilon): implicated via orthology, IEA based on ATP15 (Sce), ATP5F1E (Hsa)
